Phenotype: decreased protein localization to cell cortex during vegetative growth
Species: Schizosaccharomyces pombe
Database: PomBase single-locus phenotype annotations
Description: A cell phenotype observed in the vegetative growth phase of the life cycle in which the localization of a protein to the cell cortex is decreased.
Identifier: FYPO:0000929
Synonyms: decreased protein localisation to cell cortex during vegetative growth; reduced protein localization to cell cortex during vegetative growth
Parent terms: is a abnormal protein localization to cell cortex during vegetative growth

Genes whose perturbation gives this phenotype (12):
- efr3 (protein efr3): efr3delta (deletion, microscopy) PMID:28784611
- fhn1 (eisosome assembly protein Fhn1): fhn1delta (deletion, microscopy) PMID:21900489
- its3 (1-phosphatidylinositol-4-phosphate 5-kinase): its3-1 (amino_acid_mutation, Not assayed or wild type, microscopy) PMID:29975157
- mas5 (DNAJ domain-containing protein Mas5): mas5delta (deletion, microscopy) PMID:24146635
- pil1 (lipid binding protein Pil1): pil1delta (deletion, microscopy) PMID:21900489
- pmo25 (mo25 family protein Pmo25): pmo25-2 (amino_acid_mutation, Not assayed or wild type, microscopy) PMID:16325501
- pom1 (DYRK family cell polarity protein kinase Pom1): pom1delta (deletion, microscopy) PMID:24554432
- rgf1 (RhoGEF family guanine nucleotide exchange factor Rgf1): rgf1deltaPH (partial_amino_acid_deletion, Knockdown, microscopy) PMID:39509469; rgf1deltaPH (partial_amino_acid_deletion, Not assayed or wild type, microscopy) PMID:39509469
- scd1 (RhoGEF Scd1): scd1delta (deletion, microscopy) PMID:39012625
- ssa2 (heat shock protein Ssa2): ssa2delta (deletion, microscopy) PMID:24146635
- ssm4 (dynactin microtubule-binding subunit, p150-Glued Ssm4): ssm4delta (deletion, microscopy) PMID:20298435
- tea4 (tip elongation aberrant protein Tea4): ppc89-GFP-tea4 (fusion_or_chimera, Not assayed or wild type, microscopy) PMID:24554432
